Organism: Homo sapiens
Source: Harmonizome dataset GWASdb SNP-Phenotype Associations
Set type: phenotype
Association: gene-phenotype associations by manual GWAS curation
Measurement: genetic association by data aggregation from genome-wide association and other genetic association studies

Genes (368):
DHX15, MIPEP, ASPA, CDKN2B, VIPR2, RSPO1, ZNF536, SNTB1, DENND1A, PTPRN2, CMSS1, BICC1, ZEB2, LOC100129620, LOC646021, PDGFRA, DCLK1, CHEK2, LAMA2, FLI1, BCAS3, PML, RERE, FILIP1L, GPC6,
CDC50CP, SRPK2, TACC2, VAX2, MIR100HG, NKAIN2, SPTBN1, ARID3A, BMP6, TIMELESS, CLSTN2, LOC729305, MDGA2, PPP1R3B, PTPRD, DNAH5, DOCK9, LARGE2, RPTOR, SMPDL3B, MAML2, PDE4D, MIP, DNAH9, FHIT,
ERI1, ADGRA2, CDH4, TECRL, NSMCE2, MAPK8IP1, LOC100506085, CNTN5, GATA4, LMO7, PARP8, PTN, SUCLG2, KCNE3, PEX16, PRRC2C, FLJ45872, CHD4, DYNC2I2, IGSF9, CAPN9, NXPH1, CHSY1, BMP2, PHF21A,
RASGRF1, CTNND2, PTPA, THSD7B, ABCA1, TMPRSS9, USP53, STAU2, CELSR1, LRP1B, GRIN2B, SGCA, SLC44A2, ZMAT4, VAV2, TNKS, CDKL1, CEP85L, ARHGAP24, LY6K, PRICKLE2, ATP6V0D2, GLIS1, LOC100288181, STX8,
SERPINE2, LRCH1, CACNB4, DENND2B, MEGF11, MSRA, RAB3C, RFX8, ALPK1, KRT26, AGAP1, ENPP1, PARVB, IFIH1, AATF, ZNF717, CTIF, SNTG1, PXYLP1, PEMT, GPR180, SORCS3, UBASH3A, DENND1C, C19orf81,
XYLT1, MPZL1, PAX6, COL4A3, DSP, DENND10, LHX6, ADGRV1, MOCS1, CDH13, LOC100652770, RNF125, RSU1, PTGER3, ZMYND11, PRR5, PDE11A, VPS13D, LOC440704, DNHD1, B4GALNT1, PCMTD1, PXDNL, LY86-AS1, AKAP12,
GPC5, PTPRZ1, TMTC1, CNBD1, DLGAP1, SLIT3, TRIM67, DAB1, TENM4, RBMS3, ROS1, OR10J1, APOH, COL18A1, TMEM132D, ECE1, SDK1, DMGDH, HDAC11, SMAD9, MIPEPP3, CTNNA3, NPAS3, SH2D4B, MGAT5,
MUSK, PDZRN4, CAPN14, BBS2, SLC39A11, OTX2-AS1, DKFZp451B082, APBB2, SNX9, WDR62, ASB17, FARP1, COL22A1, ADAM18, PLPPR1, NTRK2, LRMDA, EPAS1, IL31RA, GPM6A, ST8SIA4, NFASC, CD96, PRKCE, MTUS2,
LAMC3, MTMR7, PIEZO2, KIF16B, DPP10, LAMA1, GALC, ZBTB20, PLEKHA2, ZNF578, C1QTNF9B, TANC1, THRB, C12orf42, METTL24, FLJ45831, CTNNA2, BOLA3, CCDC184, LYPD6B, CSMD1, IGSF21, NME8, ADAMTS9, AJAP1,
PARVA, THSD4, PLEKHA7, TNIK, PELI2, DHX34, PCDH15, PLXNA4, KSR2, ABHD17C, SOX5, WIPI2, STRN, LYPD6, SEC63, ERICH6B, SV2B, CPLANE1, VPS35L, CHD2, MCPH1, BDNF-AS, CPNE5, UNC5C, HEATR4,
PCDH7, MSH4, SFXN4, ITGBL1, THAP8, TNNI3K, RBM19, PATJ, FREM1, ETV6, DZIP3, EML1, DDX4, KCNK9, BABAM2, SLC1A6, PRKG1, CABP7, SRGAP3, EXOC2, MTUS1, CNTN3, FOXO1, PROM1, ANKS1B,
CASS4, CNTN4, ANKRD30B, ABTB2, NCKAP5L, ARHGDIB, ARHGAP18, STARD13, KCNAB1, SIPA1L2, CNIH3, ATXN1, MACROD2, DDAH1, ENOX1, MAPRE2, RARS1, ME3, MYO18B, ARSB, PCDHGA1, FBXO36, MYH13, SMIM23, TAF7,
GBA3, DPYD, NETO1, UBE2L3, ABI3BP, CASP6, SGCE, PRDM10, RELN, HECW2, COX7B2, ACSL5, EDIL3, MYO3B, RGL1, FANCI, TARBP1, SMARCA5, MTCL1, ICAM3, CPEB3, FRAS1, VAV3, PLD5, SLC22A13,
GPATCH2L, ERBB4, SLC17A8, IRX2, ST14, GRM7, ITGA11, CRYBG1, MAP3K13, ZNF727, MOB1A, RBFOX1, CHURC1-FNTB, NCALD, HS3ST4, FAM169A, ASIC2, BPIFC, FBXO41, UNC80, DLEU2, CHURC1, TCF4, EXD2, GRM4,
SLC26A9, ITIH5, LDLRAD3, CNTN6, AGBL4, FCER1A, ABLIM2, TMEM244, PDGFD, TSPAN5, PGCKA1, ROCK1P1, MN1, CASD1, USH2A, CCSER1, CACNA2D1, ZNF462

Gene set: abnormality of refraction
An abnormality in the process of focusing of light by the eye in order to produce a sharp image on the retina. (Human Phenotype Ontology, HP_0000539)
Link: http://jjwanglab.org/gwasdb/gwasdb2/gwasdb2/go_trait/HP:0000539
